Organism: Homo sapiens
Source: miEAA, NPInter mature

microRNAs (21):
- hsa-miR-487a-3p
- hsa-miR-154-3p
- hsa-miR-16-1-3p
- hsa-miR-15b-5p
- hsa-miR-497-3p
- hsa-miR-28-3p
- hsa-miR-3681-3p
- hsa-miR-708-3p
- hsa-miR-3139
- hsa-miR-149-3p
- hsa-miR-27b-3p
- hsa-miR-361-3p
- hsa-miR-340-5p
- hsa-miR-4676-3p
- hsa-miR-195-3p
- hsa-miR-208b-3p
- hsa-miR-216a-3p
- hsa-miR-655-3p
- hsa-miR-503-3p
- hsa-miR-424-5p
- hsa-miR-374c-5p

microRNA set: DNAJC19
